GO term: menadiol geranylgeranyltransferase activity
Species: Canis lupus familiaris
Database: Gene Ontology annotations
Description: Catalysis of the reaction: menadiol + (2E,6E,10E)-geranylgeranyl diphosphate = menaquinol-4 + diphosphate.
Identifier: GO:0120566
Parent terms: is a prenyltransferase activity
Aspect: molecular function
Evidence codes: IEA electronic annotation

Genes annotated directly (1):
- UBIAD1 (UbiA prenyltransferase domain containing 1): enables, IEA
